# Cpppppd

Organism: Caenorhabditis elegans
Source: Alliance of Genome Resources curated wild-type expression

Embryonic cell of pedigree Cpppppd.

Genes expressed here (2):
- pha-1 (F-box domain-containing protein;FTH domain-containing protein): (Nematoda Life Stage, in situ reporter) PMID:7607088
- hlh-1 (Myoblast determination protein 1 homolog): (Nematoda Life Stage, immunohistochemistry) PMID:2175254; (Nematoda Life Stage, RNA in situ) PMID:7607073

Identifier: WBbt:0006113
Parent terms: is a body wall muscle cell from C lineage; is a embryonic cell; is a DMR muscle
